Pathway: Atenolol Action Pathway
Species: Homo sapiens
Database: SMPDB, Enrichment Map gene sets
Identifier: SMP0000298

Genes (47):
- KCNE1 (potassium voltage-gated channel subfamily E regulatory subunit 1)
- TPM1 (tropomyosin 1)
- KCNE2 (potassium voltage-gated channel subfamily E regulatory subunit 2)
- DLG1 (discs large MAGUK scaffold protein 1)
- SNTA1 (syntrophin alpha 1)
- ATP1A1 (ATPase Na+/K+ transporting subunit alpha 1)
- KCNJ8 (potassium inwardly rectifying channel subfamily J member 8)
- ABCC8 (ATP binding cassette subfamily C member 8)
- CACNA1C (calcium voltage-gated channel subunit alpha1 C)
- HCN4 (hyperpolarization activated cyclic nucleotide gated potassium channel 4)
- KCNQ1 (potassium voltage-gated channel subfamily Q member 1)
- SNTB2 (syntrophin beta 2)
- PLN (phospholamban)
- ATP1B3 (ATPase Na+/K+ transporting subunit beta 3)
- CACNA1H (calcium voltage-gated channel subunit alpha1 H)
- CACNB1 (calcium voltage-gated channel auxiliary subunit beta 1)
- ATP1B2 (ATPase Na+/K+ transporting subunit beta 2)
- KCNA5 (potassium voltage-gated channel subfamily A member 5)
- SLC8A1 (solute carrier family 8 member A1)
- PRKACA (protein kinase cAMP-activated catalytic subunit alpha)
- ATP1A4 (ATPase Na+/K+ transporting subunit alpha 4)
- KCNJ4 (potassium inwardly rectifying channel subfamily J member 4)
- ATP2A2 (ATPase sarcoplasmic/endoplasmic reticulum Ca2+ transporting 2)
- KCNJ2 (potassium inwardly rectifying channel subfamily J member 2)
- CACNA2D2 (calcium voltage-gated channel auxiliary subunit alpha2delta 2)
- KCNJ11 (potassium inwardly rectifying channel subfamily J member 11)
- KCNJ3 (potassium inwardly rectifying channel subfamily J member 3)
- ALG10B (ALG10 alpha-1,2-glucosyltransferase B)
- KCNIP2 (potassium voltage-gated channel interacting protein 2)
- FXYD2 (FXYD domain containing ion transport regulator 2)
- ATP1A3 (ATPase Na+/K+ transporting subunit alpha 3)
- ATP1B1 (ATPase Na+/K+ transporting subunit beta 1)
- KCNJ5 (potassium inwardly rectifying channel subfamily J member 5)
- SCN5A (sodium voltage-gated channel alpha subunit 5)
- ATP1B4 (ATPase Na+/K+ transporting family member beta 4)
- SNTB1 (syntrophin beta 1)
- ATP1A2 (ATPase Na+/K+ transporting subunit alpha 2)
- KCND3 (potassium voltage-gated channel subfamily D member 3)
- KCNK1 (potassium two pore domain channel subfamily K member 1)
- CACNA1G (calcium voltage-gated channel subunit alpha1 G)
- RYR2 (ryanodine receptor 2)
- ADRB1 (adrenoceptor beta 1)
- TPM2 (tropomyosin 2)
- ABCC9 (ATP binding cassette subfamily C member 9)
- PRKAR1A (protein kinase cAMP-dependent type I regulatory subunit alpha)
- CHRM2 (cholinergic receptor muscarinic 2)
- KCNH2 (potassium voltage-gated channel subfamily H member 2)
